Phenotype: survival rate in stationary phase: increased
Species: Saccharomyces cerevisiae S288C
Database: Saccharomyces Genome Database phenotype annotations
Description: The rate of survival in liquid stationary phase cultures.

Genes whose perturbation gives this phenotype (15):
- ICL1 (isocitrate lyase 1): null, classical genetics, incubated in glucose (2%), protects stationary phase cells from sugar-induced cell death (SICD) PMID:21515692
- DCS2 (5'-(N(7)-methyl 5'-triphosphoguanosine)-(mRNA) diphosphatase): null, classical genetics PMID:16963086
- MDM30 (SCF ubiquitin ligase complex subunit MDM30): null, classical genetics, increased chronological lifespan PMID:18298044
- SCH9 (serine/threonine protein kinase SCH9): null, classical genetics, synthetic complete media or water PMID:15452146
- FUM1 (fumarase FUM1): null, classical genetics, incubated in glucose (2%), protects stationary phase cells from sugar-induced cell death (SICD) PMID:21515692
- RAS2 (Ras family GTPase RAS2): null, classical genetics, synthetic complete media or water PMID:15452146
- FIS1 (Fis1p): null, classical genetics, increased chronological lifespan PMID:18298044
- DNM1 (dynamin-related GTPase DNM1): null, classical genetics, increased chronological lifespan PMID:18298044
- HAP4 (transcription factor HAP4): overexpression, classical genetics, survival in stationary phase measured after pre-growth on glucose PMID:16784770
- YAP1 (DNA-binding transcription factor YAP1): null, classical genetics, survival in stationary phase measured after pre-growth on glycerol and glucose PMID:16784770
- SPG3 (Spg3p): null, classical genetics PMID:18199684
- SDH1 (succinate dehydrogenase flavoprotein subunit SDH1): null, classical genetics, incubated in glucose (2%), protects stationary phase cells from sugar-induced cell death (SICD) PMID:21515692
- SDH2 (succinate dehydrogenase iron-sulfur protein subunit SDH2): null, classical genetics, incubated in glucose (2%), protects stationary phase cells from sugar-induced cell death (SICD) PMID:21515692
- UMP1 (Ump1p): overexpression, classical genetics PMID:16337885
- LRE1 (Lre1p): overexpression, classical genetics PMID:11580836
